alpha-D-ribose 1-methylphosphonate 5-triphosphate synthase activity
Escherichia coli K-12, Gene Ontology annotations

Catalysis of the reaction: ATP + methylphosphonate = alpha-D-ribose 1-methylphosphonate 5-triphosphate + adenine.

Identifier: GO:0061693
Parent terms: is a phosphotransferase activity, for other substituted phosphate groups
Aspect: molecular function
Evidence codes: IDA direct assay; IEA electronic annotation

Genes annotated directly (4):
- phnI (carbon-phosphorus lyase core complex subunit PhnI): enables, IDA PMID:22089136; IEA
- phnL (carbon-phosphorus lyase ATP-binding protein PhnL): enables, IEA
- phnG (carbon-phosphorus lyase core complex subunit PhnG): enables, IEA
- phnH (carbon-phosphorus lyase core complex subunit PhnH): enables, IEA

Complexes and other annotated entities (1):
- PhnGHIJKL complex: enables, IDA PMID:22089136
